# BETAINE

Organism: Homo sapiens
Source: DGIdb

Targets (5):
- MTHFR (methylenetetrahydrofolate reductase): PharmGKB
- BHMT2 (betaine--homocysteine S-methyltransferase 2): other/unknown; ChEMBL
- CBS (cystathionine beta-synthase): PharmGKB
- MMADHC (metabolism of cobalamin associated D): PharmGKB
- BHMT (betaine--homocysteine S-methyltransferase): other/unknown; ChEMBL
